Organism: Escherichia coli K-12
Source: Gene Ontology annotations
Aspect: molecular function
Evidence codes: IBA biological aspect of ancestor; IDA direct assay; IEA electronic annotation

Genes annotated directly (5):
- aceK (isocitrate dehydrogenase kinase/phosphatase): enables, IDA PMID:20505668; IBA
- glgC (glucose-1-phosphate adenylyltransferase): enables, IDA PMID:1648099
- pykA (pyruvate kinase 2): enables, IDA PMID:122902
- adk (adenylate kinase): enables, IDA PMID:10736163
- acs (acetyl-CoA synthetase (AMP-forming)): enables, IEA

GO term: AMP binding
Binding to AMP, adenosine monophosphate.
Identifier: GO:0016208
Parent terms: is a adenyl ribonucleotide binding; is a anion binding; is a cation binding
